Relations of Homo sapiens ZNF227 in curated interaction databases, through Pathway Commons

ZNF227 interacts with APP (IntAct) [PMID 31413325, 35914814]; CBX3 (BioGRID) [PMID 34079125]; CBX5 (IntAct/BioGRID) [PMID 20562864]; CDKN2A (HPRD) [PMID 16582619]; CEP70 (IntAct/BioGRID) [PMID 25416956, 31515488, 32296183]; CSNK1E (IntAct/BioGRID) [PMID 21900206]; CUL3 (BioGRID) [PMID 35563538]; DDX39A (BioGRID) [PMID 32393512]; GSK3B (IntAct/BioGRID) [PMID 21900206]; MAP3K20 (IntAct/BioGRID) [PMID 28514442, 33961781]; NR3C1 (BioGRID) [PMID 31182584]; RNF4 (BioGRID) [PMID 29180619]; RPS6KA6 (IntAct/BioGRID) [PMID 21900206]; TRIM28 (BioGRID) [PMID 33961781]; UMPS (IntAct/BioGRID) [PMID 21988832]; VDAC3 (IntAct/BioGRID) [PMID 30021884]; ZNF664 (IntAct/BioGRID) [PMID 28514442].